Organism: Homo sapiens
Source: DSigDB
Evidence: PubChem bioassay activity

Targets (5):
- ALDH1A1 (aldehyde dehydrogenase 1 family member A1): Potency 25.1189 uM
- AR (androgen receptor): Potency 26.6032 uM
- ESR1 (estrogen receptor 1): Potency 30.6379 uM
- PLCB3 (phospholipase C beta 3)
- SENP8 (SUMO peptidase family member, NEDD8 specific)

Compound: BENZOPHENONE
